Organism: Rattus norvegicus
Source: Rat Genome Database disease ontology annotations
Evidence codes: ISO sequence orthology

Genes annotated directly (2):
- Jmjd1c (jumonji domain containing 1C): ISO from ClinVar PMID:25741868
- Telo2 (telomere maintenance 2): ISO from OMIM; ISO from ClinVar PMID:17576681

Disease: YOU-HOOVER-FONG SYNDROME
This is a disorder characterized by severely delayed global development, microcephaly, abnormal balance and movement.
Identifier: DOID:9008826
Synonyms: TELO2-RELATED CONDITION; TELO2-RELATED DISORDERS; TELO2-related intellectual disability-neurodevelopmental disorder; YHFS
Parent terms: is a syndrome; is a Multiple Abnormalities
